Gene set: potassium channel activity
Species: Homo sapiens
Database: Harmonizome dataset GO Molecular Function Annotations 2025
Description: Catalysis of facilitated diffusion of a potassium ion (by an energy-independent process) involving passage through a transmembrane aqueous pore or channel without evidence for a carrier-mediated mechanism. (Gene Ontology, GO_0005267)
Link: http://amigo.geneontology.org/amigo/term/GO:0005267
Set type: molecular function
Association: gene-molecular function associations from curated gene annotations
Measurement: association by literature curation

Genes (76):
ABCC8, ABCC9, CCDC51, CCT8L2, GRIK1, GRIK3, GRIK4, GRIK5, HCN1, HCN2, HCN3, HCN4, KCNA1, KCNA10, KCNA2, KCNA3, KCNA4, KCNA5, KCNA6, KCNC1, KCNC2, KCNC3, KCNC4, KCND2, KCNE1,
KCNH2, KCNH3, KCNH4, KCNH5, KCNH8, KCNJ1, KCNJ11, KCNK1, KCNK10, KCNK12, KCNK13, KCNK15, KCNK16, KCNK17, KCNK18, KCNK2, KCNK3, KCNK4, KCNK5, KCNK6, KCNK7, KCNK9, KCNMA1, KCNMB1, KCNMB3,
KCNMB4, KCNN1, KCNN2, KCNN4, KCNQ1, KCNQ2, KCNQ3, KCNQ4, KCNQ5, KCNT1, KCNT2, KCNU1, LRRC26, LRRC38, LRRC52, LRRC55, MCOLN1, MCOLN3, MINDY4, P2RX7, PKD2L1, PRKD2, TMEM175, TMEM38A, TMEM38B,
TMEM87A
